Microcephaly-complex motor and sensory axonal neuropathy syndrome
Homo sapiens, Orphanet rare diseases and associated genes

Microcephaly-complex motor and sensory axonal neuropathy syndrome is an extremely rare subtype of hereditary motor and sensory neuropathy characterized by severe, rapidly-progressing, distal, symmetric polyneuropathy and microcephaly (which can be evident in utero) with intact cognition. Clinically it presents with delayed motor development, hypotonia, absent or reduced deep tendon reflexes, progressive muscle wasting and weakness and scoliosis.

Identifier: ORPHA:423894
Parent terms: is a Autosomal recessive axonal hereditary motor and sensory neuropathy

Associated genes (1):
- VRK1 (VRK serine/threonine kinase 1): disease-causing germline mutation(s), PMID:24126608
